Gene set: Short upper lip
Species: Homo sapiens
Database: Enrichr library DisGeNET
Set type: genes associated with a disease
Resource: https://www.disgenet.org

Genes (9):
CTBP1, FGFRL1, NSD2, FIG4, LETM1, CPLX1, VAC14, AMPD2, ATRX
